# negative regulation of stress-activated protein kinase signaling cascade

Organism: Drosophila melanogaster
Source: Gene Ontology annotations
Aspect: biological process
Evidence codes: IGI genetic interaction; IMP mutant phenotype

Any process that stops, prevents, or reduces the frequency, rate or extent of signaling via the stress-activated protein kinase signaling cascade.

Genes annotated directly (2):
- alph (alphabet): involved in, IGI with Rac1 PMID:19064708; IMP PMID:19064708
- puc (puckered): involved in, IMP PMID:12431377

Further genes annotated to more specific terms (1):
Nil

Identifier: GO:0070303
Synonyms: down regulation of stress-activated protein kinase signaling pathway; down-regulation of stress-activated protein kinase signaling pathway; downregulation of stress-activated protein kinase signaling pathway; negative regulation of SAPK signaling pathway; negative regulation of stress-activated protein kinase signaling pathway; negative regulation of stress-activated protein kinase signalling pathway
Parent terms: is a regulation of stress-activated protein kinase signaling cascade; is a negative regulation of intracellular signal transduction
Regulates: negatively regulates stress-activated protein kinase signaling cascade
Child terms with annotated genes: negative regulation of stress-activated MAPK cascade (2)
